Positive Regulation of Programmed Cell Death (GO:0043068)
Homo sapiens, Enrichr library GO Biological Process 2026

Set type: genes annotated to a Gene Ontology biological process
Resource: http://www.geneontology.org/

Genes (253):
NET1, PCK2, CCAR1, GZMA, TFAP4, PAWR, IL6, DAB2IP, ITGB1, CTLA4, PANO1, PRF1, RASSF2, CYP1B1, NTRK1, FOXO1, CSRNP3, BAD, IP6K2, STK17A, BMP2, STPG1, NEURL1, BCL2A1, TMEM196,
FRZB, DNAJA1, ITGA6, AIFM1, RYBP, POU4F2, FAF1, SOD1, TCTN3, LILRB1, ATG7, PDCD6, UNC13B, ECT2, ATF6, ACIN1, PHLDA1, RPS6, CASP9, SQSTM1, RPS6KA2, TMEM164, PNMA3, MOAP1, LGALS1,
CLIP3, DAPK3, MTCH1, CASP2, DIABLO, TNFAIP8, SNCA, GPLD1, PPID, ARL6IP5, HDAC3, MELK, UBD, IFIT2, JMY, SAV1, BCL2L1, BLID, SIRT1, HMGB1, TRIM35, RRP1B, TMC8, ABL1, MLLT11,
APC, CALHM2, CTNNB1, TGFB3, OLFM1, HTRA2, C3orf38, CDKN2A, NF1, BCL2L11, FZD9, AIFM2, DNM2, LGALS2, IRF5, MAP3K10, FANK1, KCNMA1, WT1, PRKCB, PLEKHN1, DDX20, FADD, FOXO3, ANKRD1,
STK3, SEPTIN4, IGFBP3, PNMA5, DNAJA3, KLF11, SPHK2, ERCC3, TFPT, PDCD5, PYCARD, RNPS1, TSC22D1, DKKL1, SFRP1, TNF, STK17B, FAM162A, LATS1, TNFRSF12A, CASP1, BCL6, IAPP, ACVR1C, SCRIB,
UBE2Z, RARG, ZNF268, UTP11, DAPK2, HRG, ADAMTSL4, C1QBP, LAMP2, CASP8, TNFRSF10B, SAP18, PNMA1, MAP3K5, PIP5KL1, TNFRSF10A, WNT10B, APP, CIDEB, SFRP4, CRADD, SMURF2, LAPTM5, TP53, BOK,
TAF6, EEF1E1, SARM1, CTNNBL1, BCL2L10, GADD45B, SLC27A4, RNF122, F2R, APAF1, PNMA2, GADD45A, DCUN1D3, BCLAF1, HSPA8, LGALS13, PNN, SMPD1, PTPA, BMF, RBM5, CTSD, BMP4, SCIN, ING4,
STK4, E2F1, MCL1, MNDA, NLRC4, HTT, CASP6, TOP2A, KNG1, DUSP6, CCAR2, ACSL4, APBB1, TGM2, MTCH2, ARHGEF7, GRAMD4, ZNF622, RHOB, SPDEF, HRK, TRADD, BID, FASLG, GADD45G,
CASP3, ANO6, BAK1, SIAH1, BARD1, ING5, MARK4, GPER1, DDX3X, REST, BAX, HTRA1, PIDD1, HOXA5, LATS2, BIN1, FAS, RIPK1, DAPK1, FOXL2, FOXA1, BCL2L2, MAPK8, BNIP3, CASP7,
RACK1, ZBP1, MAP3K20, USP27X, OMA1, CLU, BCL10, EMILIN2, BCL2, PHLDA3, DHCR7, PRR7, FLCN, HTATIP2, PMAIP1, NLRP2B, NEUROD1, HTRA4, ATF4, BNIP3L, SOX4, QRICH1, LRRK2, SFRP2, TNFSF10,
SLIT2, TNFRSF8, ATM
